creatininase activity
Danio rerio, ZFIN single-gene phenotypes, by affected structure or process

Catalysis of the reaction: creatinine + H2O = creatine.

Identifier: GO:0047789
Parent terms: is a hydrolase activity, acting on carbon-nitrogen (but not peptide) bonds, in cyclic amides
Aspect: molecular function

Genes whose perturbation gives this phenotype (1):
- pycr1a (pyrroline-5-carboxylate reductase 1a): (decreased efficacy) pycr1a<cy51/cy51> (AB) ZDB-PUB-190517-1
